MP_ABNORMAL_CORNEA_ENDOTHELIUM_MORPHOLOGY
Mus musculus, MSigDB 2026.2.Mm, Mammalian Phenotype Ontology

any structural anomaly of the single layer of large flattened cells that cover the surface of the cornea

Exact source: MP:0005301

Members (14):
Slc4a11, Tgfb2, Adam17, Pax6, Maf, Foxe3, Zeb1, Lmx1b, Cpap, Foxc1, Pitx2, Chst5, Man2b1, Col8a2
